# B7 family

Organism: Homo sapiens
Source: HGNC gene groups

B7 is a type of peripheral membrane protein found on activated antigen presenting cells (APC) that, when paired with either a CD28 or CD152 (CTLA-4) surface protein on a T cell, can produce a costimulatory signal or a coinhibitory signal to enhance or decrease the activity of a MHC-TCR signal between the APC and the T cell, respectively.  Binding of the B7 of APC to CTLA-4 of T-cells causes inhibition of the activity of T-cells.  There are two major types of B7 proteins: B7-1 or CD80, and B7-2 or CD86. However, it is not known if they differ significantly from each other. CD28 and CTLA-4 each interact with both B7-1 and B7-2. References: PMID:22488247.

Members (10):
CD274 CD276 CD80 CD86 HHLA2 ICOSLG NCR3LG1 PDCD1LG2 VSIR VTCN1

Identifier: HGNC group 1824
